# initiation of dorsal closure (GO:0007392)

Organism: Drosophila melanogaster
Source: FlyEnrichr library GO Biological Process 2018
Set type: genes annotated to a Gene Ontology biological process

Genes (13):
- Dok (Downstream of kinase)
- zip (zipper)
- Rab11 (Rab11)
- FER (FER tyrosine kinase)
- Rac1 (Rac1)
- Mtl (Mig-2-like)
- Rho1 (Rho1)
- raw (raw)
- Rac2 (Rac2)
- Shark (SH2 ankyrin repeat kinase)
- cno (canoe)
- scaf (scarface)
- slpr (slipper)
